response to xenobiotic stimulus
Caenorhabditis elegans, Gene Ontology annotations

Any process that results in a change in state or activity of a cell or an organism (in terms of movement, secretion, enzyme production, gene expression, etc.) as a result of a stimulus from a xenobiotic, a compound foreign to the organism exposed to it. It may be synthesized by another organism (like ampicilin) or it can be a synthetic chemical.

Identifier: GO:0009410
Parent terms: is a response to chemical
Child terms with annotated genes: cellular response to xenobiotic stimulus (43)
Aspect: biological process
Evidence codes: IDA direct assay; IEA electronic annotation; IEP expression pattern; IGI genetic interaction; IMP mutant phenotype

Genes annotated directly (22):
- aha-1 (Aryl hydrocarbon receptor nuclear translocator homolog): involved in, IDA PMID:9501178
- ahr-1 (Aryl hydrocarbon receptor protein 1): involved in, IDA PMID:9501178; IEA
- avr-14 (Ig-like domain-containing protein;Neurotransmitter-gated ion-channel ligand-binding domain-containing protein): involved in, IGI with avr-15 PMID:10716995; IGI with avr-15, glc-1 PMID:10716995; IGI with avr-15, glc-1, unc-7 PMID:10716995; IGI with avr-15, unc-7 PMID:10716995
- clk-1 (NADPH-dependent 3-demethoxyubiquinone 3-hydroxylase, mitochondrial): involved in, IMP PMID:16920626
- cyp-35A1 (CYtochrome P450 family): involved in, IGI with cyp-35C1, cyp-35A2, cyp-35A4, cyp-35A5 PMID:15910738
- cyp-35A2 (CYtochrome P450 family): involved in, IGI with cyp-35C1, cyp-35A1, cyp-35A4, cyp-35A5 PMID:15910738
- cyp-35A3 (CYtochrome P450 family): involved in, IGI with cyp-35C1, cyp-35A1, cyp-35A2, cyp-35A4 PMID:15910738
- cyp-35A4 (CYtochrome P450 family): involved in, IGI with cyp-35C1, cyp-35A1, cyp-35A2, cyp-35A5 PMID:15910738
- cyp-35A5 (CYtochrome P450 family): involved in, IGI with cyp-35C1, cyp-35A1, cyp-35A2, cyp-35A4 PMID:15910738
- cyp-35C1 (CYtochrome P450 family): involved in, IGI with cyp-35A1, cyp-35A2, cyp-35A4, cyp-35A5 PMID:15910738
- gar-2 (G-protein coupled receptors family 1 profile domain-containing protein;Muscarinic acetylcholine receptor gar-2): involved in, IGI with goa-1 (negatively regulates muscle contraction; has input aldicarb) PMID:18614679; IMP (negatively regulates muscle contraction; has input aldicarb) PMID:18614679
- gar-3 (Muscarinic acetylcholine receptor gar-3): involved in, IMP (regulates muscle contraction; has input aldicarb) PMID:18614679
- gbb-1 (G-protein coupled receptors family 3 profile domain-containing protein;Gamma-aminobutyric acid type B receptor subunit 1): involved in, IMP (regulates muscle contraction; has input aldicarb) PMID:18614679
- gbb-2 (Gamma-aminobutyric acid type B receptor subunit 2): involved in, IMP (regulates muscle contraction; has input aldicarb) PMID:18614679
- goa-1 (Guanine nucleotide-binding protein G(o) subunit alpha): involved in, IGI with gar-2 (negatively regulates muscle contraction; has input aldicarb) PMID:18614679; IMP (negatively regulates muscle contraction; has input aldicarb) PMID:18614679
- nduf-6 (putative NADH dehydrogenase): involved in, IMP PMID:16920626
- ndus-8 (putative NADH dehydrogenase): involved in, IMP PMID:16920626
- nuo-1 (NADH dehydrogenase): involved in, IMP PMID:16920626
- pgp-5 (P-GlycoProtein related): involved in, IEP (has input colchicine) PMID:17888400
- slo-1 (BK channel;Calcium-activated potassium channel slo-1): involved in, IMP PMID:15514057; IEA
- unc-79 (Uncoordinated protein 79): involved in, IMP PMID:11287347
- unc-80 (Protein unc-80): involved in, IMP PMID:3576211

Further genes annotated to more specific terms (36):
- cyp-33C2 (CYtochrome P450 family)
- cyp-33C5 (CYtochrome P450 family)
- cyp-33C4 (CYtochrome P450 family)
- cyp-33E1 (CYtochrome P450 family)
- daf-9 (3-ketosteroid oxygenase;Cytochrome P450)
- cyp-34A9 (CYtochrome P450 family)
- cyp-35D1 (putative cytochrome P450 cyp-35D1)
- cyp-34A7 (CYtochrome P450 family)
- cyp-33C6 (CYtochrome P450 family)
- cyp-33C8 (CYtochrome P450 family)
- cyp-35B2 (CYtochrome P450 family)
- cyp-36A1 (putative cytochrome P450 CYP36A1)
- cyp-35B1 (CYtochrome P450 family)
- cyp-33C9 (CYtochrome P450 family)
- cyp-33B1 (CYtochrome P450 family)
- cyp-33C1 (CYtochrome P450 family)
- klf-1 (Kruppel-like factor 1)
- cyp-33C12 (CYtochrome P450 family)
- cyp-33C7 (CYtochrome P450 family)
- cyp-34A8 (CYtochrome P450 family)
- cyp-33E2 (CYtochrome P450 family)
- cyp-23A1 (CYtochrome P450 family)
- cyp-34A2 (CYtochrome P450 family)
- cyp-34A6 (CYtochrome P450 family)
- cyp-35B3 (CYtochrome P450 family)
- cyp-34A10 (CYtochrome P450 family)
- cyp-33D1 (CYtochrome P450 family)
- cyp-33C11 (CYtochrome P450 family)
- cyp-34A1 (CYtochrome P450 family)
- cyp-34A5 (CYtochrome P450 family)
- cyp-33E3 (CYtochrome P450 family)
- cyp-33A1 (CYtochrome P450 family)
- nhr-176 (Nuclear hormone receptor family nhr-176)
- cyp-33C3 (CYtochrome P450 family)
- cyp-33D3 (CYtochrome P450 family)
- dach-1 (CYtochrome P450 family)
